Organism: Canis lupus familiaris
Source: Gene Ontology annotations
Aspect: biological process
Evidence codes: IBA biological aspect of ancestor; IEA electronic annotation

Genes annotated directly (2):
- PTPN23 (protein tyrosine phosphatase non-receptor type 23): involved in, IEA
- TMEM181 (transmembrane protein 181): involved in, IBA

GO term: positive regulation of Wnt protein secretion
Any process that activates or increases the frequency, rate or extent of the controlled release of a Wnt protein from a cell.
Identifier: GO:0061357
Parent terms: is a positive regulation of cell communication; is a positive regulation of signaling; is a positive regulation of protein secretion; is a regulation of Wnt protein secretion
Regulates: positively regulates Wnt protein secretion
